Organism: Homo sapiens
Source: ChEA3 tissue library, endocrine glands
Content: genes co-expressed with the factor in samples of this tissue

Co-expressed genes (300):
ZNF304, SOS2, PIK3R4, CCT6A2P, AKAP9, ARID4A, KMT2E, ARRDC3, ZNF81, ZNF443, ZNF586, TMEM167B, PPARGC1A, MEIS3P1, ZIK1, ZXDB, COG5, CSTF2T, ZNF132, LMTK2, HBP1, TRRAP, MTMR3, AHCYL2, KMT2C,
ADGRL2, ZFP28, ZNF184, ZNF136, CDKL2, DNAJC3, AL356053.1, ZNF398, AC004980.7, ZNF17, ARHGAP5, TMEM232, NUP62CL, PSEN1, UPRT, FBXL3, PMS2CL, ARL4AP2, CDK14, RP11-526D8.11, ZNF211, RP11-274B21.1, MAB21L2, SYNJ1, RAPGEF2,
SPESP1, CTC-287O8.1, SNTB2, GREB1L, MOAP1, TPM3P1, AREL1, DNAJC1, CHRM3, CCDC6, ZNF730, BRD7P4, KLHDC10, RPL10L, LARP4B, FBXO33, FRAT2, ANKIB1, MAGT1, TRMO, LRRC70, ZNF808, SERINC1, CTD-2006C1.10, RP11-1070B7.2,
POLR2J2, NNT, USP12, SRPK2, RP5-1021I20.4, ASTE1, PPTC7, HNRNPA1P35, DGKI, TIFA, ZNF649, FAM181B, SLC39A14, CMTM4, SEL1L, TSPYL4, ZNF441, RELL1, NFYA, DNAJB9, ANGPTL3, ZNF394, ARID1B, DOK6, RP11-775J23.2,
TASP1, FOXJ3, THUMPD1, PEX12, KLF11, SLC11A2, ESYT2, CTD-2561J22.2, TOB1, PRPH2, EIF4H, MAP2K4, ASTL, KLHL25, ZNF625, FOXB1, REV3L, ZNF420, BRAF, YTHDF2, ZNF627, ZDHHC23, PRPF38A, SI, CHD8,
KLF13, IMMP2L, CHMP1B, KLC1, GCDH, GPD2, MEF2A, CERT1, PPP2R2B, ZNF148, TNFAIP6, SUDS3P1, MAGEA12, TYW1B, CNOT4, DDHD2, ORM1, KNOP1P2, PALS1, RPL4P6, CIPC, ZNF138, AC000078.5, LL0XNC01-221F2.2, SPAG9,
AC024560.3, NBPF26, UNG, RRAGD, GOLPH3, TMEM248, RASEF, MDFIC, PRTG, RPSAP45, RP11-333E13.2, SLC41A2, SERPINB2, RAB9BP1, AP3B1, RP11-134K13.2, ZNF680, COL25A1, SERP2, RP4-682C21.2, DCAF1, MKLN1, NOP9, DMXL1, BAZ1B,
RABGEF1, EGFL6, MKRN2, ZNF644, PSMD10P1, NCR3LG1, ZFYVE1, DOP1A, ZNF655, RP11-1012A1.7, AUH, GPNMB, ZNF844, CDK13, CBLN2, ARMCX5, MFSD8, SERPIND1, PTGS2, KRT18P54, ZXDA, CTTNBP2, SGPP1, DYRK1A, ZNF658B,
CSAG1, GPHN, GUCA1B, SCAF8, HIVEP2, FAM151A, CPD, SOCS4, ZNF680P1, KCNE4, PVRIG, ATXN1L, KANSL1, CAPN7, LONRF1, ZCCHC7, HECTD4, ZNF772, KRT18P63, TOB2, CXADR, LRP6, RP11-110J1.2, MFAP3, MBLAC2,
RPN1, KLHL11, ZNF709, LIN28AP1, SLC19A2, LRIG1, ZNF14, DPY19L2P3, RP11-332L8.1, ZNF350, RP11-330M2.4, HDGFL1, RLIMP1, RNASE7, RSBN1L, KMT5A, UBE3A, BCLAF1, MAGEA1, TRAK1, RP11-259G18.2, ZNF484, MCM7, RNGTT, AC012513.4,
VCX3B, YWHAG, LIN54, RP11-1134I14.2, HRK, UBE2FP3, BBS12, TIPARP, CROT, ZNF625-ZNF20, RSU1P3, ATXN7, TET1P1, CTNNB1, SETP10, AK8, CYCSP34, EXOC8, NDFIP1, AC004980.10, CBX3P9, TSPAN8, HOMER1, YES1, LEMD3,
CEP350, ZNF823, ZSCAN26, SHTN1, ARRDC4, HECTD1, ELOVL7, RPSAP76, NPM1P29, PAGE2, PURB, IST1, RRN3, MED13L, NCAPGP1, MSTN, PCDH20, SUCLA2P2, ELF1, PGAM1P6, THAP12P3, MMUT, MYH13, AC073091.2, ELF2

Transcription factor: ZFP3 (ZFP3 zinc finger protein)
